Organism: Homo sapiens
Source: miEAA, NPInter mature

microRNAs (14):
hsa-miR-7153-5p hsa-miR-335-3p hsa-miR-205-5p hsa-miR-20b-3p hsa-miR-526b-3p hsa-miR-93-3p hsa-miR-532-3p hsa-miR-33b-3p hsa-miR-519d-3p hsa-miR-7-2-3p hsa-miR-106b-3p hsa-miR-146b-5p hsa-miR-146a-3p hsa-miR-106a-3p

microRNA set: NONHSAG044774
